GO term: posterior lateral line neuromast primordium migration
Species: Danio rerio
Database: Gene Ontology annotations
Description: The migration of a relatively undifferentiated cell along the developing posterior lateral line, originating from cranial ectodermal placodes situated behind the ear. The neuromast primordium deposits proneuromasts along the lateral line, from which the neuromasts will develop.
Identifier: GO:0048920
Synonyms: PLL neuromast primordium migration
Parent terms: is a neuromast primordium migration; part of posterior lateral line development
Aspect: biological process
Evidence codes: IGI genetic interaction; IMP mutant phenotype

Genes annotated directly (17):
- ackr3a (atypical chemokine receptor 3a): acts upstream of or within, IGI with ZFIN:ZDB-GENO-100507-5, ZFIN:ZDB-MRPHLNO-140205-5, ZFIN:ZDB-MRPHLNO-140205-6 PMID:24119842; IGI with ZFIN:ZDB-GENO-140207-11, ZFIN:ZDB-MRPHLNO-140205-5, ZFIN:ZDB-MRPHLNO-140205-6 PMID:24119842; IMP PMID:24119842
- anos1a (anosmin 1a): acts upstream of or within, IGI with ZFIN:ZDB-MRPHLNO-050324-1, ZFIN:ZDB-MRPHLNO-081216-1 PMID:18585376; IMP PMID:18585376
- apc (APC regulator of WNT signaling pathway): acts upstream of or within, IMP PMID:19000839
- epcam (epithelial cell adhesion molecule): acts upstream of or within, IGI with ZFIN:ZDB-MRPHLNO-070507-5, ZFIN:ZDB-MRPHLNO-080310-1 PMID:29945870
- esr1 (estrogen receptor 1): acts upstream of or within, IGI with ZFIN:ZDB-GENO-071022-3, ZFIN:ZDB-MRPHLNO-100608-9 PMID:20308561; IGI with ZFIN:ZDB-MRPHLNO-050324-1, ZFIN:ZDB-MRPHLNO-100608-9 PMID:20308561; IMP PMID:20308561
- ext2 (exostosin glycosyltransferase 2): acts upstream of or within, IGI with ZFIN:ZDB-GENO-171115-4 PMID:25600875; IMP PMID:25600875
- fgf3 (fibroblast growth factor 3): acts upstream of or within, IGI with ZFIN:ZDB-GENO-081211-4 PMID:18599504
- gnb1a (G protein subunit beta 1a): acts upstream of or within, IGI with ZFIN:ZDB-GENO-140512-3, ZFIN:ZDB-MRPHLNO-070126-7, ZFIN:ZDB-MRPHLNO-120123-1, ZFIN:ZDB-MRPHLNO-120123-2 PMID:24201188; IGI with ZFIN:ZDB-MRPHLNO-070126-7, ZFIN:ZDB-MRPHLNO-120123-1, ZFIN:ZDB-MRPHLNO-120123-2 PMID:24201188
- hmx3a (H6 family homeobox 3a): acts upstream of or within, IMP PMID:33077489
- hoxb8a (homeobox B8a): acts upstream of or within, IMP PMID:24082091
- insm1a (INSM transcriptional repressor 1a): acts upstream of or within, IMP PMID:28824372
- itchb (itchy E3 ubiquitin protein ligase b): acts upstream of or within, IMP PMID:25369329
- lbx2 (ladybird homeobox 2): involved in, IMP PMID:22216300
- mib1 (MIB E3 ubiquitin protein ligase 1): acts upstream of or within, IGI with ctnnd1 PMID:29078376
- shtn1 (shootin 1): acts upstream of or within, IMP PMID:31434971
- shtn3 (shootin 3): acts upstream of or within, IMP PMID:31434971
- src (SRC proto-oncogene, non-receptor tyrosine kinase): acts upstream of or within, IMP PMID:25810455
